# ZNF43 (zinc finger protein 43)

Organism: Homo sapiens
Source: ChEA3 tissue library, liver
Content: genes co-expressed with the factor in samples of this tissue

Co-expressed genes (300):
ZNF431, ZNF737, SMAD2, ZNF714, ZNF708, ZNF793, ARID2, ZNF549, MED13L, ZNF8, ZNF154, ANKRD36C, ANKRD36, PHIP, KMT2C, ZNF91, ZNF519, ZNF681, ZNF445, ZNF347, ZNF611, KPNA5, ZNF85, ZNF382, ZNF430,
CDKL5, ZNF551, MBD5, ZNF626, RPS6KA5, BPTF, ODF2L, LCOR, ORC4, ZNF738, ALMS1, GPATCH2L, MIPOL1, FAM227A, ZNF701, TBC1D8B, ZNF766, WTIP, TET2, ZNF808, RPAP2, ZNF724, CSPG4P12, ZNF736, TET1,
ZNF506, VPS13B, ANKRD36B, FAM241A, ATF7IP, CEP135, MDM4, ZNF544, AGO3, LRBA, RP11-153M7.3, ZNF93, SRGAP3, ATP9B, ZNF92, ZNF829, ARID1B, GUSBP3, DCAF16, ZNF765, ZNF426, NSD3, FSIP2, ZNF440, NEDD4,
HTN1, NBEA, ZNF107, ASTN2, SLC4A8, PCNX4, BIRC6, PCDHA4, EP300, PEAK1, KMT2A, ZNF571, EPB41L4A, SFT2D2, GSG1, MORC4, ZNF486, REV3L, NOPCHAP1, ATRX, ZSCAN30, ZNF525, ZNF101, ZNF813, ZNF264,
ZNF850, SMG1P5, RP11-10O17.1, ZNF678, USP34, WDPCP, RP11-124L9.2, MACF1, CCDC171, TMEM182, MAP3K1, ZNF124, FRYL, ARFGEF1, BLOC1S6, TMEM45A, OPHN1, RASEF, ZNF100, ZNF625, ZNF480, MRTFB, RP11-9J18.1, BRWD1, ZNF117,
BCAS4, BCLAF3, SHISA9, PPP1R12A, RFX3, ZNF83, WDFY3, MED28, HERC1, CLASP2, SPC25, NSD1, KAT6B, ZNF543, ZNF620, ZNF730, ZNF460, ZNF260, ZNF891, CYSLTR1, MAPKAPK5, ZFP82, LNPEP, ZNF555, RP11-169L17.3,
TMEM212, MMS22L, STARD9, C4orf36, ADAM22, ASB3, ATAD2B, ZNF28, MYEF2, INTU, SANBR, PRDM5, CEP350, MATR3, PCLO, PHC3, MYO9A, RSRC2, KAT6A, SMG1, IMPG2, ZNF439, ZNF660, HELB, ZNF141,
TULP4, RP11-497H16.5, CHD2, RP11-255H23.2, PUS7L, SLC9A4, ZNF493, REST, AL023806.1, HCAR1, GK5, MSI2, INPP4B, LRIG2, CCSER1, RP11-382A20.3, AC004813.1, YLPM1, ARID1A, KANSL1, PBX1, FRK, PIK3C3, KLF8, ACOT11,
SLF2, SMG1P1, RP11-586D19.1, CHD6, XRCC2, FER, ZNF814, SMG1P3, ZNF283, CTD-2245F17.3, KMT2E, CREB1, NANOG, LRCH3, ANKRD50, CFLAR, RNFT2, ZNF528, ZNF292, ZNF208, NHSL2, NKTR, FTO, USP49, CHST6,
ZNF286A, ZNF14, LCORL, NCBP3, ZNF490, ZNF610, TNRC18P1, NUTM2B, DNAH14, TAF1, FAM13B, PSMD10P1, IZUMO2, VAV3, KDM5A, TPM3P9, PRDM2, RBM12B, PCDHA9, LDHAL6CP, AFG2A, KIAA1328, ZNF586, CFAP54, ZNF609,
ZNF254, LRRC57, ADAM3A, SMG1P4, DDHD1, ARHGEF38, RPGRIP1L, CTD-2554C21.2, GRAMD4P3, TIAM2, RAD51D, ZNF273, NIPBL, RP11-308D16.2, DMTF1, ZFP30, SHPRH, SRGAP1, RAPGEF6, ASH1L, FZD3, TTN, SSBP2, ZNF207, RBM5,
RP11-307A17.2, TLK2, ZNF518B, UTRN, TBCK, ELAPOR1, RP11-124L9.1, GAB1, SCAF8, CROCCP3, ATAD5, RP11-1264N5.1, DNAJC10, DYRK1A, CRACR2A, UBR5, SENP5, ZNF772, THOC2, TAOK1, TNRC6B, CCDC144BP, POU2F1, CCDC122, ZNF432
